Set: regulation of autophagy (GO:0010506)
Species: Danio rerio
Database: FishEnrichr library GO Biological Process GeneRIF Predicted zscore
Set type: genes predicted for the term from their co-expression with genes already linked to it

Genes (83):
ajuba, apela, arf5, asb11, aurka, aurkb, bace2, brd2a, ccnd1, ccne1, cdc25b, cdk2, cdk9, cdt1, cenpw, cnot8, ctnna1, ctsba, ddx27, ddx39ab, desi2, dkc1, dtl, dvl2, ehd1b,
eif4ebp3l, elavl1a, esco2, etv4, ezh2, fbl, gdf3, gja4, gna13b, gpc4, hcfc1a, hdac1, id1, itga5, larp7, leo1, lnx2b, mapk14a, mdm2, metap2b, mitfa, mthfd1b, mych, naa10, ncapd2,
ncaph, nfkb2, nolc1, pard6gb, pcna, pi4k2b, pip5k1aa, plrg1, pmela, porcnl, pou5f3, rab11a, rac1a, ror2, ruvbl1, sae1, septin9a, slc24a5, slc43a1a, smad5, snai1a, snu13b, sox19a, sox3, ssrp1a,
tbx16, tor1, tspan36, ttk, uhrf1, unga, vox, vrtn
